holoprosencephaly 5
Xenopus laevis, Alliance of Genome Resources disease annotations

A holoprosencephaly that has material basis in heterozygous mutation in the ZIC2 gene on chromosome 13q32.

Identifier: DOID:0110878
Synonyms: HPE5; ZIC2-RELATED CONDITION
Parent terms: is a autosomal dominant disease; is a holoprosencephaly
Evidence codes: IEA electronic annotation

Associated genes (2):
- zic2.S (Zic family member 2 S homeolog): implicated via orthology, IEA based on ZIC2 (Hsa)
- zic2.L (Zic family member 2 L homeolog): implicated via orthology, IEA based on ZIC2 (Hsa)
